Organism: Homo sapiens
Source: KEA3, Cheng.PPI library
Content: binding partners compiled by Cheng and colleagues

Interacting proteins (53):
FBXW7, SUMO1, DAXX, NKX2-1, KAT2B, DDX39B, FBXO3, WSB1, HNRNPL, POLR1D, CHMP4B, SP100, SUMO3, MYBL2, PML, SIAH2, RANBP9, UBE2I, MKNK1, PAX6, RAB3GAP2, SIAH1, MAP3K7, SMAD3, RUNX1,
TLE1, DDX39A, SMAD2, TRADD, SENP1, CUL1, BTRC, NLK, MYBL1, H2BC21, SKI, CBX4, SMAD1, MDM2, EP300, SENP2, AXIN1, TP73, NKX2-5, TP63, TP53, CXCL1, NKX3-1, CREBBP, MYB,
MECP2, SUMO2, HMGA1

Kinase: HIPK2 (homeodomain interacting protein kinase 2)
